BANP (Homo sapiens): relations recorded in curated interaction databases

BANP interacts with ABLIM3 (IntAct/BioGRID) [PMID 32296183]; ADAM15 (IntAct/BioGRID) [PMID 25416956]; AFG1L (IntAct/BioGRID) [PMID 25416956]; AHCYL1 (BioGRID) [PMID 33961781]; AHCYL2 (IntAct/BioGRID) [PMID 28514442, 33961781]; ALAS2 (IntAct/BioGRID) [PMID 25416956, 25910212, 32296183]; ANAPC11 (IntAct/BioGRID) [PMID 32296183]; ANKRD55 (IntAct/BioGRID) [PMID 32296183]; ANKS4B (BioGRID) [PMID 33961781]; ANTKMT (IntAct/BioGRID) [PMID 32296183]; ARID5A (IntAct/BioGRID) [PMID 32296183]; ARL2BP (BioGRID) [PMID 33961781]; ATF2 (IntAct/BioGRID) [PMID 32296183]; ATM (BioGRID) [PMID 25299772]; ATXN7L2 (BioGRID) [PMID 32296183]; B2M (IntAct) [PMID 20064372]; BAG5 (IntAct/BioGRID) [PMID 25416956]; BBC3 (BioGRID) [PMID 25416956]; BFSP2 (IntAct/BioGRID) [PMID 28514442]; BICRAL (IntAct/BioGRID) [PMID 32296183]; BLZF1 (IntAct/BioGRID) [PMID 26871637]; BOC (IntAct/BioGRID) [PMID 32296183]; BRK1 (BioGRID) [PMID 33961781]; BTF3 (BioGRID) [PMID 33644029]; BTG3 (HPRD) [PMID 10940556].
BANP interacts with C1QC (BioGRID) [PMID 33961781]; C1QTNF2 (IntAct/BioGRID) [PMID 32296183]; C1orf94 (IntAct/BioGRID) [PMID 25416956, 26871637, 31515488]; C22orf15 (IntAct/BioGRID) [PMID 32296183]; C22orf39 (IntAct/BioGRID) [PMID 25416956]; C3orf36 (IntAct/BioGRID) [PMID 32296183]; CAMK2D (IntAct/BioGRID) [PMID 25416956, 31515488]; CBX8 (IntAct/BioGRID) [PMID 32296183]; CCDC26 (BioGRID) [PMID 25416956]; CCDC74B (IntAct/BioGRID) [PMID 32296183]; CCL18 (BioGRID) [PMID 33961781]; CCNF (BioGRID) [PMID 33729478]; CCT8L2 (BioGRID) [PMID 33961781]; CDC20 (BioGRID) [PMID 28617439]; CDC7 (IntAct/BioGRID) [PMID 32296183]; CDKN1B (IntAct) [PMID 25910212]; CDSN (BioGRID) [PMID 32296183]; CDX4 (IntAct/BioGRID) [PMID 26871637]; CEP76 (IntAct/BioGRID) [PMID 25416956, 26871637, 32296183]; CFAP206 (IntAct/BioGRID) [PMID 25416956, 32296183]; CHRDL2 (IntAct/BioGRID) [PMID 32296183]; CIB2 (BioGRID) [PMID 33961781]; CIC (BioGRID) [PMID 29844126]; CLASRP (BioGRID) [PMID 33961781]; COL10A1 (IntAct/BioGRID) [PMID 25416956, 32296183].
BANP interacts with CPSF4L (IntAct/BioGRID) [PMID 26186194, 28514442, 33961781]; CRX (IntAct/BioGRID) [PMID 26871637, 32296183]; CSNK2B (IntAct/BioGRID) [PMID 32296183]; CTSZ (IntAct/BioGRID) [PMID 32296183]; CYTOR (BioGRID) [PMID 25416956]; DCDC2B (IntAct/BioGRID) [PMID 25416956]; DEFB136 (BioGRID) [PMID 33961781]; DHFR (BioGRID) [PMID 33961781]; DLX3 (IntAct/BioGRID) [PMID 26871637]; DNAI2 (BioGRID) [PMID 33961781]; DNAJA4 (IntAct/BioGRID) [PMID 25416956]; DNASE1L1 (BioGRID) [PMID 33961781]; EEF1AKMT2 (BioGRID) [PMID 33961781]; EEF1AKMT3 (BioGRID) [PMID 33961781]; ELF2 (IntAct/BioGRID) [PMID 35140242]; ENKD1 (IntAct/BioGRID) [PMID 32296183]; EP300 (BioGRID) [PMID 22074660]; EPHA10 (IntAct/BioGRID) [PMID 25416956]; ESM1 (IntAct/BioGRID) [PMID 32296183]; FAM117B (IntAct/BioGRID) [PMID 25416956, 31515488, 32296183]; FAM120C (BioGRID) [PMID 25416956]; FAM217B (IntAct/BioGRID) [PMID 32296183]; FAM222B (IntAct/BioGRID) [PMID 32296183]; FAM90A1 (IntAct/BioGRID) [PMID 25416956, 32296183]; FAM9C (BioGRID) [PMID 33961781].
BANP interacts with FARS2 (IntAct/BioGRID) [PMID 32296183]; FGFR1OP2 (BioGRID) [PMID 33961781]; FHL2 (IntAct/BioGRID) [PMID 25416956, 26871637, 31515488, 32296183, 33961781]; FHL5 (IntAct/BioGRID) [PMID 26871637, 32296183]; FLCN (IntAct/BioGRID) [PMID 28514442, 33961781]; FLOT1 (IntAct/BioGRID) [PMID 32296183]; FOXM1 (IntAct/BioGRID) [PMID 21988832, 26871637]; FOXR1 (IntAct/BioGRID) [PMID 25416956, 32296183]; GARIN6 (IntAct/BioGRID) [PMID 25416956]; GAS2L2 (IntAct/BioGRID) [PMID 32296183]; GATAD1 (BioGRID) [PMID 26841866]; GDF10 (IntAct/BioGRID) [PMID 28514442]; GFM2 (IntAct/BioGRID) [PMID 25416956]; GNG12 (BioGRID) [PMID 33961781]; GOLGA6L9 (IntAct/BioGRID) [PMID 32296183]; H2AX (BioGRID) [PMID 25299772]; H4C1 (BioGRID) [PMID 30804502]; H4C11 (BioGRID) [PMID 30804502]; H4C12 (BioGRID) [PMID 30804502]; H4C13 (BioGRID) [PMID 30804502]; H4C14 (BioGRID) [PMID 30804502]; H4C15 (BioGRID) [PMID 30804502]; H4C16 (BioGRID) [PMID 30804502]; H4C2 (BioGRID) [PMID 30804502]; H4C3 (BioGRID) [PMID 30804502].
BANP interacts with H4C4 (BioGRID) [PMID 30804502]; H4C5 (BioGRID) [PMID 30804502]; H4C6 (BioGRID) [PMID 30804502]; H4C8 (BioGRID) [PMID 30804502]; H4C9 (BioGRID) [PMID 30804502]; HAPLN2 (IntAct/BioGRID) [PMID 32296183]; HDAC1 (IntAct/BioGRID) [PMID 20075864, 25086032]; HDAC6 (BioGRID) [PMID 25299772, 26080397]; HEXIM2 (IntAct/BioGRID) [PMID 28514442, 33961781]; HEYL (IntAct/BioGRID) [PMID 32296183]; HHIPL1 (IntAct/BioGRID) [PMID 32296183]; HIF1A (IntAct/BioGRID) [PMID 20562859]; HIVEP1 (BioGRID) [PMID 32296183]; HMGB3P1 (BioGRID) [PMID 25416956]; HNRNPCL2 (BioGRID) [PMID 33961781]; HNRNPL (BioGRID) [PMID 28611215]; HNRNPLL (BioGRID) [PMID 26871637]; HSFY1 (IntAct/BioGRID) [PMID 26871637]; HSFY2 (IntAct/BioGRID) [PMID 26871637]; IDO2 (IntAct/BioGRID) [PMID 32296183]; IGF1 (IntAct/BioGRID) [PMID 32296183]; IGFN1 (IntAct/BioGRID) [PMID 32296183]; INF2 (BioGRID) [PMID 33961781]; INO80B (IntAct/BioGRID) [PMID 32296183]; INSYN1 (BioGRID) [PMID 33961781].
BANP interacts with ISCU (IntAct/BioGRID) [PMID 25416956]; JUN (IntAct/BioGRID) [PMID 25609649]; KCTD9 (IntAct/BioGRID) [PMID 32296183]; KHDC4 (IntAct/BioGRID) [PMID 32296183]; KHDRBS1 (BioGRID) [PMID 26080397]; KLF15 (IntAct/BioGRID) [PMID 32296183]; KRTAP8-1 (IntAct/BioGRID) [PMID 32296183]; L3MBTL3 (IntAct/BioGRID) [PMID 25416956, 26871637, 31515488]; LAP3 (IntAct/BioGRID) [PMID 32296183]; LENG1 (IntAct/BioGRID) [PMID 25416956, 31515488]; LGALS14 (IntAct/BioGRID) [PMID 25416956, 32296183]; LGALS4 (IntAct/BioGRID) [PMID 32296183]; LGI1 (BioGRID) [PMID 33961781]; LHX4 (IntAct/BioGRID) [PMID 32296183]; LHX8 (IntAct/BioGRID) [PMID 32296183]; LIN54 (IntAct/BioGRID) [PMID 32296183]; LMO1 (IntAct/BioGRID) [PMID 32296183]; LMO2 (IntAct/BioGRID) [PMID 25416956]; LMO3 (IntAct/BioGRID) [PMID 25416956, 31515488, 32296183, 32814053]; LMO4 (IntAct/BioGRID) [PMID 25416956, 32296183]; LRIF1 (IntAct/BioGRID) [PMID 32296183]; LSM2 (IntAct/BioGRID) [PMID 25416956]; LYPD4 (BioGRID) [PMID 33961781]; MAF1 (BioGRID) [PMID 33961781]; MAP2K1 (IntAct/BioGRID) [PMID 25416956, 32296183].
BANP interacts with MAPK1 (BioGRID) [PMID 26080397]; MAPK8 (BioGRID) [PMID 28617439]; MATN2 (BioGRID) [PMID 33961781]; MAX (IntAct/BioGRID) [PMID 25416956]; MDFI (IntAct/BioGRID) [PMID 26871637, 32296183]; MDM2 (BioGRID) [PMID 19303885, 25086032]; MEOX1 (IntAct/BioGRID) [PMID 26871637]; MEOX2 (BioGRID) [PMID 26871637]; MIR4435-2HG (BioGRID) [PMID 25416956]; MRPL28 (IntAct/BioGRID) [PMID 25416956]; MRRF (IntAct/BioGRID) [PMID 21516116, 32296183]; MSRB3 (IntAct/BioGRID) [PMID 32296183]; MTERF4 (IntAct/BioGRID) [PMID 32296183]; MVP (BioGRID) [PMID 24722188]; NEDD9 (IntAct/BioGRID) [PMID 21516116, 25416956, 31515488, 32296183]; NFKB1 (BioGRID) [PMID 18981184]; NFKBIB (BioGRID) [PMID 33961781]; NFYA (IntAct/BioGRID) [PMID 32296183]; NGRN (BioGRID) [PMID 33961781]; NMNAT1 (IntAct/BioGRID) [PMID 26871637, 32296183]; NOTO (IntAct/BioGRID) [PMID 32296183]; NPM1 (BioGRID) [PMID 23402259]; NPRL2 (BioGRID) [PMID 33961781]; NRIP2 (IntAct/BioGRID) [PMID 25416956, 32296183]; NUP50 (BioGRID) [PMID 25416956].
BANP interacts with NUP62CL (BioGRID) [PMID 33961781]; OLFM2 (IntAct/BioGRID) [PMID 28514442, 33961781]; PANX2 (IntAct/BioGRID) [PMID 32296183]; PARD6B (IntAct/BioGRID) [PMID 32296183]; PARP1 (BioGRID) [PMID 22074660]; PAX6 (IntAct/BioGRID) [PMID 32296183]; PDHB (IntAct/BioGRID) [PMID 26186194, 28514442, 33961781]; PFDN4 (IntAct/BioGRID) [PMID 28514442]; PHF21A (IntAct/BioGRID) [PMID 25416956, 31515488, 32296183]; PHF21B (IntAct/BioGRID) [PMID 26871637]; PID1 (IntAct/BioGRID) [PMID 25416956]; PIH1D2 (IntAct/BioGRID) [PMID 32296183]; PIK3C2G (BioGRID) [PMID 32296183]; PIM1 (IntAct/BioGRID) [PMID 25416956]; PLEKHG7 (BioGRID) [PMID 33961781]; PML (IntAct/BioGRID) [PMID 20075864, 22013068]; PNRC2 (IntAct/BioGRID) [PMID 32296183]; POGZ (IntAct/BioGRID) [PMID 25416956, 26871637, 31515488, 32296183]; POLDIP3 (BioGRID) [PMID 25416956]; POLR2L (IntAct/BioGRID) [PMID 25416956]; POU6F2 (IntAct/BioGRID) [PMID 32296183]; PPIB (IntAct/BioGRID) [PMID 25416956]; PPIC (IntAct/BioGRID) [PMID 25416956, 32296183]; PPIF (IntAct/BioGRID) [PMID 21516116, 25416956]; PRDM6 (IntAct/BioGRID) [PMID 32296183].
BANP interacts with PRKAB2 (IntAct/BioGRID) [PMID 24722188, 25416956, 31515488, 32296183]; PRKCA (IntAct) [PMID 32814053]; PRKCH (BioGRID) [PMID 25416956]; PRPF39 (BioGRID) [PMID 25416956]; PRR20A (BioGRID) [PMID 26871637, 32296183]; PRR20B (BioGRID) [PMID 26871637, 32296183]; PRR20C (BioGRID) [PMID 26871637, 32296183]; PRR20D (IntAct/BioGRID) [PMID 26871637, 32296183]; PRR20E (IntAct/BioGRID) [PMID 26871637, 32296183]; PRR23B (IntAct/BioGRID) [PMID 32296183]; PRR34 (IntAct/BioGRID) [PMID 32296183]; PSMD9 (IntAct/BioGRID) [PMID 25416956]; PSORS1C2 (IntAct/BioGRID) [PMID 32296183]; QKI (BioGRID) [PMID 33961781]; RAB3IP (IntAct/BioGRID) [PMID 25416956, 26871637, 32296183]; RAD51B (BioGRID) [PMID 33961781]; RAD54L2 (IntAct/BioGRID) [PMID 32296183]; RARA (BioGRID) [PMID 23402259]; RBM39 (IntAct/BioGRID) [PMID 25416956]; RBPMS (IntAct/BioGRID) [PMID 25416956]; REL (IntAct/BioGRID) [PMID 26871637, 32296183]; RELA (BioGRID) [PMID 18981184, 32296183]; RFXANK (BioGRID) [PMID 33961781]; RHNO1 (IntAct/BioGRID) [PMID 32296183]; RHOH (IntAct/BioGRID) [PMID 32296183].
BANP interacts with RHOQ (IntAct/BioGRID) [PMID 32296183]; RIDA (IntAct/BioGRID) [PMID 32296183]; RIGI (BioGRID) [PMID 32513696]; RIMS3 (IntAct/BioGRID) [PMID 24722188]; RPAIN (BioGRID) [PMID 33961781]; RPEL1 (BioGRID) [PMID 33961781]; RPP25 (IntAct/BioGRID) [PMID 32296183]; RYBP (IntAct/BioGRID) [PMID 32296183]; SAPCD1 (IntAct/BioGRID) [PMID 32296183]; SCN5A (IntAct/BioGRID) [PMID 32296183]; SETDB1 (IntAct) [PMID 32814053]; SFN (BioGRID) [PMID 33961781]; SGF29 (IntAct/BioGRID) [PMID 26186194, 28514442, 33961781]; SH3RF2 (IntAct/BioGRID) [PMID 25416956, 31515488]; SLC16A3 (IntAct/BioGRID) [PMID 25416956]; SLC19A4P (IntAct/BioGRID) [PMID 32296183]; SNAPIN (IntAct/BioGRID) [PMID 32296183]; SNRPB (IntAct/BioGRID) [PMID 25416956, 32296183, 33961781]; SNX5 (IntAct/BioGRID) [PMID 32296183]; SP2 (IntAct/BioGRID) [PMID 21516116, 25416956, 32296183]; SP4 (IntAct/BioGRID) [PMID 26871637]; SPACA6 (IntAct/BioGRID) [PMID 25416956]; SPANXN2 (IntAct/BioGRID) [PMID 32296183]; SPANXN5 (BioGRID) [PMID 33961781]; SPMIP2 (IntAct/BioGRID) [PMID 32296183].
BANP interacts with SRARP (IntAct/BioGRID) [PMID 32296183]; STK38 (IntAct/BioGRID) [PMID 32296183]; STOX1 (IntAct/BioGRID) [PMID 32296183]; SWSAP1 (BioGRID) [PMID 33961781]; TAF6 (IntAct/BioGRID) [PMID 32296183]; TERF2 (IntAct/BioGRID) [PMID 21044950]; TERF2IP (IntAct/BioGRID) [PMID 21044950]; TMEM25 (IntAct/BioGRID) [PMID 26186194, 28514442]; TNXB (IntAct/BioGRID) [PMID 21516116, 25416956, 32296183]; TOP3B (BioGRID) [PMID 35748872]; TOX (IntAct/BioGRID) [PMID 32296183]; TOX4 (IntAct/BioGRID) [PMID 25416956, 26871637, 32296183]; TP53 (IntAct/BioGRID/HPRD) [PMID 15701641, 19303885, 20075864, 22074660]; TRAF2 (IntAct/BioGRID/HPRD) [PMID 16189514, 25416956, 26871637, 32296183]; TRAF4 (IntAct/BioGRID) [PMID 25416956, 26871637, 32296183]; TRIM11 (IntAct/BioGRID) [PMID 28514442, 33961781]; TRIM25 (IntAct/BioGRID) [PMID 20064372, 29117863]; TRIM35 (IntAct/BioGRID) [PMID 32296183]; TROAP (IntAct/BioGRID) [PMID 25416956, 28514442, 33961781]; TTC23 (IntAct/BioGRID) [PMID 32296183]; UBAP2 (IntAct/BioGRID) [PMID 32296183]; UBE2I (BioGRID) [PMID 32296183]; UBXN6 (BioGRID) [PMID 33961781]; VEZF1 (IntAct/BioGRID) [PMID 32296183]; VMAC (IntAct/BioGRID) [PMID 26186194, 28514442, 32296183, 33961781].
BANP interacts with WASHC3 (IntAct/BioGRID) [PMID 28514442, 33961781]; XAGE1A (IntAct/BioGRID) [PMID 25416956]; XAGE1B (IntAct/BioGRID) [PMID 25416956]; XRCC6 (BioGRID) [PMID 25299772]; YJU2 (IntAct/BioGRID) [PMID 32296183]; YWHAG (IntAct) [PMID 32814053]; ZBTB4 (IntAct/BioGRID) [PMID 32296183]; ZC2HC1C (IntAct/BioGRID) [PMID 25416956]; ZMIZ2 (IntAct/BioGRID) [PMID 25416956, 26871637]; ZMYM6 (IntAct/BioGRID) [PMID 32296183]; ZNF410 (IntAct/BioGRID) [PMID 32296183]; ZNF438 (IntAct/BioGRID) [PMID 32296183]; ZNF471 (IntAct/BioGRID) [PMID 25416956, 26871637, 31515488]; ZNF474 (IntAct/BioGRID) [PMID 32296183]; ZNF488 (IntAct/BioGRID) [PMID 25416956]; ZNF512B (IntAct/BioGRID) [PMID 32296183]; ZNF580 (IntAct/BioGRID) [PMID 32296183]; ZNF581 (IntAct/BioGRID) [PMID 25416956, 32296183].
BANP is in a complex with HDAC1 (CORUM) [PMID 16166625]; RBL1 (CORUM) [PMID 16166625]; RBL2 (CORUM) [PMID 16166625]; SIN3A (CORUM) [PMID 16166625]; SIN3B (CORUM) [PMID 16166625].